abnormal tumor necrosis factor level
Mus musculus (genes given as human orthologs), Harmonizome dataset MPO Gene-Phenotype Associations

deviation from the normal levels of a serum glycoprotein produced by activated macrophages and NK cells and involved in initiating local inflammatory responses, particularly by its action on the endothelium of local blood vessels; its actions result in increased vascular permeability and induction of expression of adhesion molecules on the endothelium (Mammalian Phenotype Ontology, MP_0008752)

Link: http://www.informatics.jax.org/searches/Phat.cgi?id=MP:0008752
Set type: phenotype
Association: gene-phenotype associations from phenotyping studies of knockout mice
Measurement: association by various assays depending on phenotype

Genes (126):
- ADAM17 (ADAM metallopeptidase domain 17)
- ADORA2B (adenosine A2b receptor)
- AHR (aryl hydrocarbon receptor)
- APBA3 (amyloid beta precursor protein binding family A member 3)
- ARID5A (AT-rich interaction domain 5A)
- ARRB2 (arrestin beta 2)
- ASH1L (ASH1 like histone lysine methyltransferase)
- B2M (beta-2-microglobulin)
- BBS12 (Bardet-Biedl syndrome 12)
- BRD2 (bromodomain containing 2)
- C3 (complement C3)
- CAV1 (caveolin 1)
- CBS (cystathionine beta-synthase)
- CCL13 (C-C motif chemokine ligand 13)
- CD14 (CD14 molecule)
- CD19 (CD19 molecule)
- CD44 (CD44 molecule (IN blood group))
- CD47 (CD47 molecule)
- CEBPB (CCAAT enhancer binding protein beta)
- CHRNA7 (cholinergic receptor nicotinic alpha 7 subunit)
- CLIC4 (CLIC family member 4)
- CPB2 (carboxypeptidase B2)
- CREBBP (CREB binding lysine acetyltransferase)
- CUX1 (cut like homeobox 1)
- DUSP1 (dual specificity phosphatase 1)
- EGR1 (early growth response 1)
- ENPP2 (ectonucleotide pyrophosphatase/phosphodiesterase 2)
- F3 (coagulation factor III, tissue factor)
- FASLG (Fas ligand)
- FFAR2 (free fatty acid receptor 2)
- FLT3 (fms related receptor tyrosine kinase 3)
- FOS (Fos proto-oncogene, AP-1 transcription factor subunit)
- FOXN1 (forkhead box N1)
- FOXO1 (forkhead box O1)
- FOXP3 (forkhead box P3)
- HCK (HCK proto-oncogene, Src family tyrosine kinase)
- HNRNPD (heterogeneous nuclear ribonucleoprotein D)
- HTR2C (5-hydroxytryptamine receptor 2C)
- HTRA2 (HtrA serine peptidase 2)
- ICAM1 (intercellular adhesion molecule 1)
- IER3 (immediate early response 3)
- IFIT2 (interferon induced protein with tetratricopeptide repeats 2)
- IFNGR1 (interferon gamma receptor 1)
- IL10 (interleukin 10)
- IL10RA (interleukin 10 receptor subunit alpha)
- IL18 (interleukin 18)
- IL22 (interleukin 22)
- IL27RA (interleukin 27 receptor subunit alpha)
- IL6R (interleukin 6 receptor)
- IRAK2 (interleukin 1 receptor associated kinase 2)
- IRAK4 (interleukin 1 receptor associated kinase 4)
- IRF5 (interferon regulatory factor 5)
- ITGAL (integrin subunit alpha L)
- LAT2 (linker for activation of T cells family member 2)
- LDLR (low density lipoprotein receptor)
- LEP (leptin)
- LGMN (legumain)
- LIF (LIF interleukin 6 family cytokine)
- LTA (lymphotoxin alpha)
- MAGED1 (MAGE family member D1)
- MAPKAPK2 (MAPK activated protein kinase 2)
- MAVS (mitochondrial antiviral signaling protein)
- MEFV (MEFV innate immunity regulator, pyrin)
- MEP1A (meprin A subunit alpha)
- MERTK (MER proto-oncogene, tyrosine kinase)
- MIF (macrophage migration inhibitory factor)
- MSTN (myostatin)
- MYD88 (MYD88 innate immune signal transduction adaptor)
- NCOA3 (nuclear receptor coactivator 3)
- NFE2L2 (NFE2 like bZIP transcription factor 2)
- NFIL3 (nuclear factor, interleukin 3 regulated)
- NFKBIA (NFKB inhibitor alpha)
- NFKBIB (NFKB inhibitor beta)
- NGFR (nerve growth factor receptor)
- NLRC3 (NLR family CARD domain containing 3)
- NLRP3 (NLR family pyrin domain containing 3)
- NOD2 (nucleotide binding oligomerization domain containing 2)
- NPY1R (neuropeptide Y receptor Y1)
- OSMR (oncostatin M receptor)
- PARG (poly(ADP-ribose) glycohydrolase)
- PARP1 (poly(ADP-ribose) polymerase 1)
- PCSK1 (proprotein convertase subtilisin/kexin type 1)
- PDE4D (phosphodiesterase 4D)
- PELI1 (pellino E3 ubiquitin protein ligase 1)
- PGLYRP2 (peptidoglycan recognition protein 2)
- PILRB (paired immunoglobin like type 2 receptor beta)
- PRF1 (perforin 1)
- PRKCE (protein kinase C epsilon)
- RAB27A (RAB27A, member RAS oncogene family)
- RAMP1 (receptor activity modifying protein 1)
- RC3H1 (ring finger and CCCH-type domains 1)
- RELB (RELB proto-oncogene, NF-kB subunit)
- RHBDF2 (rhomboid 5 homolog 2)
- RUNX3 (RUNX family transcription factor 3)
- S100A9 (S100 calcium binding protein A9)
- SARM1 (sterile alpha and TIR motif containing 1)
- SH3BP2 (SH3 domain binding protein 2)
- SIGLEC1 (sialic acid binding Ig like lectin 1)
- SIRT3 (sirtuin 3)
- SLAMF6 (SLAM family member 6)
- SORT1 (sortilin 1)
- SPON2 (spondin 2)
- SRA1 (steroid receptor RNA activator 1)
- STAT6 (signal transducer and activator of transcription 6)
- STX11 (syntaxin 11)
- TBC1D23 (TBC1 domain family member 23)
- TBK1 (TANK binding kinase 1)
- TBX21 (T-box transcription factor 21)
- THBD (thrombomodulin)
- TICAM1 (TIR domain containing adaptor molecule 1)
- TIPE2 (TNF alpha induced protein 8 like 2)
- TLR2 (toll like receptor 2)
- TLR3 (toll like receptor 3)
- TLR4 (toll like receptor 4)
- TNF (tumor necrosis factor)
- TNFRSF1A (TNF receptor superfamily member 1A)
- TNFRSF1B (TNF receptor superfamily member 1B)
- TP53 (tumor protein p53)
- TRADD (TNFRSF1A associated via death domain)
- TRAF2 (TNF receptor associated factor 2)
- TREM2 (triggering receptor expressed on myeloid cells 2)
- TRIM21 (tripartite motif containing 21)
- TWIST2 (twist family bHLH transcription factor 2)
- UNC93B1 (unc-93B1 regulator of TLR signaling)
- VDR (vitamin D receptor)
- ZC3H12A (zinc finger CCCH-type containing 12A)
